Organism: Macaca mulatta
Source: Gene Ontology annotations
Aspect: biological process
Evidence codes: IBA biological aspect of ancestor; IEA electronic annotation

Genes annotated directly (5):
- A0A5F8A4Z4: involved in, IBA
- AK1 (adenylate kinase 1): involved in, IEA
- AK2 (adenylate kinase 2): involved in, IBA; IEA
- AK3 (adenylate kinase 3): involved in, IEA
- AK4 (adenylate kinase 4): involved in, IEA

GO term: ADP biosynthetic process
The chemical reactions and pathways resulting in the formation of ADP, adenosine 5'-diphosphate.
Identifier: GO:0006172
Synonyms: ADP anabolism; ADP biosynthesis; ADP formation; ADP synthesis
Parent terms: is a purine ribonucleotide biosynthetic process; is a purine ribonucleoside diphosphate biosynthetic process; is a ADP metabolic process
